Organism: Gallus gallus
Source: miEAA, miRBase Cluster precursor

microRNAs (3):
gga-mir-23b gga-mir-24 gga-mir-27b

microRNA set: chrZ 41649166 41650002
